Organism: Bos taurus
Source: Gene Ontology annotations
Aspect: biological process
Evidence codes: IBA biological aspect of ancestor; IEA electronic annotation; ISS sequence or structural similarity; NAS non-traceable author statement

Genes annotated directly (6):
- EMP2 (epithelial membrane protein 2): involved in, IBA; ISS
- SELL (selectin L): involved in, NAS PMID:1371468; IEA
- COL5A1 (collagen type V alpha 1 chain): involved in, IBA; IEA
- AOC3 (amine oxidase copper containing 3): involved in, ISS PMID:9653080
- SULF1 (sulfatase 1): involved in, ISS
- ALCAM: involved in, IBA; ISS

Genes annotated directly: involved in, IBA (27):
- CCN6 (cellular communication network factor 6)
- CCN5 (cellular communication network factor 5)
- MCAM
- SRC (SRC proto-oncogene, non-receptor tyrosine kinase)
- SPON1 (spondin 1)
- DPT (dermatopontin)
- ADAM3A
- LOC100847151
- LOC618463 (sialic acid-binding Ig-like lectin 5)
- CCN2 (cellular communication network factor 2)
- LOC614923 (sialic acid-binding Ig-like lectin 14)
- CDHR3 (cadherin related family member 3)
- CLDN3 (claudin 3)
- ANXA9 (annexin A9)
- CD33 (CD33 molecule)
- AMBN (ameloblastin)
- CLDN6 (claudin 6)
- LOC505773 (protein kinase cAMP-dependent X-linked catalytic subunit)
- ADAM18 (ADAM metallopeptidase domain 18)
- CCN4 (cellular communication network factor 4)
- PARD3
- CLDN11 (claudin 11)
- FER (FER tyrosine kinase)
- ADAM2 (ADAM metallopeptidase domain 2)
- ANXA2 (annexin A2)
- BCAM
- LOC789748 (sialic acid-binding Ig-like lectin 14)

Genes annotated directly: involved in, IEA (163):
F11R LOC786512 CDH15 LOC615130 ITGA5 ITGAM ADGRG1 LOC786489 ITGA2B CDHR5 DCHS1 CDH12 CD24 CDH23 NRCAM JUP TOR1A CTNNAL1 A0ABI0NSD9 ITGA1 LOC786553 A0A3Q1MIH3 PARVG GRHL2 ADAM17
LOC107131225 ITGAL ADGRE5 PCDH7 DAG1 CTNNA1 SUSD5 TM9SF4 A0AAA9S7Y7 CDH13 HAPLN4 DSC1 FAT3 LAMA5 DSG2 VCL ITGA4 ITGA9 SELP HAPLN3 PCDH15 CDH26 NINJ2 POSTN AGGF1
RPSA ITGA6 CYP1B1 CDH5 PCDH19 PXDN LOC101906200 CELSR2 ICAM3 CDH4 PCDHB11 SORBS3 ICAM1 JAM3 MXRA8 THBS3 LOC539323 PCDH12 PCDH1 FAT4 NECTIN3 CELSR3 PCDH17 NCAM1 LOC538674
DSG1 NECTIN4 TNFAIP6 EFNB2 VCAM1 COMP SVEP1 LOC100848138 DSG4 LOC132342121 ITGA10 LMLN CDH10 LOC101904063 THBS4 PCDH8 DSC3 ICAM5 HAPLN2 FAT2 ITGA2 FERMT1 ACHE A0AAA9SQ86 KITLG
ITGAE PCDHGC3 CELSR1 CDH11 CDH2 SELE ITGA11 ASTL STAB2 CDH6 TLN1 ITGAV CDH1 CDH20 CDH24 CX3CR1 ITGAD ACAN FREM2 DSG3 DSC2 CD4 HAPLN1 PARVA CDH17
CDH7 CDH22 LOC534578 CD34 RHOB CDH16 IGFBP7 FARP2 CNTN2 CDH3 CDH9 PARVB NCAN THY1 ITGA7 TLN2 ITGA8 THBS1 ITGA3 TCAM1 CDH8 LYVE1 THBS2 CDH18 COL16A1
CDHR2 LOC787102 MADCAM1 BCAN LAMC1 VCAN STAB1 NCAM2 TINAG CTNNA3 JAK2 CDHR1 FAT1

Genes annotated directly: involved in, IEA; IBA (13):
- PCDH18 (protocadherin 18)
- PCDHB1 (protocadherin beta 1)
- LOC100848799 (protocadherin beta-12)
- E1BDL0
- CD44 (CD44 molecule)
- LOC518612 (protocadherin beta-8)
- PCDH20 (protocadherin 20)
- PCDHA13 (protocadherin alpha 13)
- SPP1 (secreted phosphoprotein 1)
- CDHR4 (cadherin related family member 4)
- PCDH10 (protocadherin 10)
- PCDH9 (protocadherin 9)
- P31098

Genes annotated directly: involved in, IEA; ISS (4):
- CTNNB1 (catenin beta 1)
- IBSP (integrin binding sialoprotein)
- CD9 (CD9 molecule)
- VWF (von Willebrand factor)

Further genes annotated to more specific terms (241):
THSD1, APOA4, CORO1A, TNN, RHOD, GATA1, RHOA, SLC6A4, TECTA, NECTIN2, FLRT3, LAMB3, NEO1, DCC, SDK2, STRC, CSTA, ITGB7, NECTIN1, LRRC4B, RAB1A, ITGB3, CNTN4, CLSTN1, CBLN1,
DSCAML1, MMP24, NEGR1, PKP1, IGSF23, EFNA5, GATA5, CD63, CD93, ICOS, EPDR1, LRRC4C, PTPRD, PTPRM, NLGN3, IGLON5, ITGB1, PRTG, CORO2B, IGDCC4, ADGRL3, LRRC7, ESAM, MPZ, PKP2,
CLDN4, SDK1, ARVCF, MMRN1, TGFBI, PTPRS, CCL5, ZYX, CD6, S100A9, PEAK1, ELFN1, ITGB5, LAMB4, ACTN3, WHAMM, CDON, SLITRK5, DSP, PRICKLE1, KIT, HOXD3, PKP4, CEACAM18, PLEK,
CLSTN3, CD47, CD99, ILK, CDK5R1, FYB2, PECAM1, ERBIN, FREM1, ATP2C1, CTNND1, ITGB8, MSN, CD177, PTK7, PTPRT, ELFN2, LIMS1, FBLIM1, ENTPD1, POPDC1, CD200, CNTN1, RNASE10, CNTN5,
FN1, MYOT, TEK, IGSF11, MKLN1, CLDN1, SYK, EFNA1, UNC5D, FERMT3, MPZL2, KIRREL2, PLXNB2, S100A8, PLEKHA7, MEGF11, CLDN19, FGA, CADM4, CLDN2, EPCAM, STK10, FLRT2, EMILIN1, FLOT1,
ACTN2, BMP7, CCDC141, L1CAM, FNDC1, OPCML, SLITRK1, MUC4, CD96, TYRO3, IZUMO1, SFRP1, PODXL2, RET, PIK3R1, NTM, FGG, UMOD, JAM2, VWA2, PLXNB3, PPIA, ITGBL1, HPSE, EPHB1,
MMRN2, CNTN6, TSPAN11, CLSTN2, TENM3, STXBP3, VEZT, TAOK2, SNED1, PALLD, PPP1CA, EGFR, POPDC3, IL1RAP, ITGB2, TENM4, FGB, CRB2, TUBB1, NTNG1, VMP1, ADAMTS12, FGFRL1, PLAUR, CADM3,
SCARF2, PKP3, NID1, CXADR, NEXN, KIRREL3, GCNT1, AMIGO3, SCRIB, SRPX2, IGSF9, ITGB6, VNN1, CTNND2, IGDCC3, LPP, RAC1, MIP, NPHS1, A0A3Q1M3R3, GRID2, PLPP3, SRCIN1, TMEM47, JAML,
MEGF9, ASTN1, NPTN, NTNG2, CRB1, TENM1, LAMB2, LAMB1, LRFN5, VAMP3, OLR1, TJP2, DDR1, AMIGO2, SEMA4D, CLDN16, UBASH3B, TMIGD1, TNIP1, EMCN, SCARF1, CDK5, SLITRK3, GPC4, TACSTD2,
LIMS2, ITGB4, IL1B, LRFN4, IGSF5, PTPRF, CADM2, NID2, ADD2, CYFIP2, PIP5K1A, OTOA, LOC101906045, FRAS1, GLDN, TJP3

GO term: cell adhesion
The attachment of a cell, either to another cell or to an underlying substrate such as the extracellular matrix, via cell adhesion molecules.
Identifier: GO:0007155
Parent terms: is a cellular process
Child terms with annotated genes: cell-substrate adhesion (95); cell adhesion mediated by integrin (28); cell adhesion involved in heart morphogenesis (2); cell-cell adhesion (301)
